Transcription factor: TCF7 (transcription factor 7)
Species: Homo sapiens
Database: DoRothEA
Confidence scale: A (highest, curated) to E (lowest, predicted from motifs or co-expression)

Confidence C, positive mode of regulation (61):
- ANKRD28 (ankyrin repeat domain 28)
- ANTXR2 (ANTXR cell adhesion molecule 2)
- ARHGAP15 (Rho GTPase activating protein 15)
- AXIN2 (axin 2)
- BCL2 (BCL2 apoptosis regulator)
- BIRC3 (baculoviral IAP repeat containing 3)
- BIRC5 (baculoviral IAP repeat containing 5)
- CAMK4 (calcium/calmodulin dependent protein kinase IV)
- CCND1 (cyclin D1)
- CCND2 (cyclin D2)
- CD86 (CD86 molecule)
- CDK17 (cyclin dependent kinase 17)
- CDYL (chromodomain Y like)
- CORO1C (coronin 1C)
- CPPED1 (calcineurin like phosphoesterase domain containing 1)
- CREM (cAMP responsive element modulator)
- DMD (dystrophin)
- DOCK10 (dedicator of cytokinesis 10)
- DST (dystonin)
- DTNB (dystrobrevin beta)
- ERAP2 (endoplasmic reticulum aminopeptidase 2)
- FYB1 (FYN binding protein 1)
- GPR15 (G protein-coupled receptor 15)
- GRM7 (glutamate metabotropic receptor 7)
- GTF2F2 (general transcription factor IIF subunit 2)
- HBS1L (HBS1 like translational GTPase)
- IKZF1 (IKAROS family zinc finger 1)
- IKZF3 (IKAROS family zinc finger 3)
- KCNK1 (potassium two pore domain channel subfamily K member 1)
- KIAA1217 (KIAA1217)
- LEF1 (lymphoid enhancer binding factor 1)
- MAP3K1 (mitogen-activated protein kinase kinase kinase 1)
- MARCHF8 (membrane associated ring-CH-type finger 8)
- MMP20 (matrix metallopeptidase 20)
- NKD1 (NKD inhibitor of Wnt signaling pathway 1)
- NUMB (NUMB endocytic adaptor protein)
- PDE7A (phosphodiesterase 7A)
- PHACTR1 (phosphatase and actin regulator 1)
- PLEC (plectin)
- PRR5L (proline rich 5 like)
- PTPRC (protein tyrosine phosphatase receptor type C)
- QPCT (glutaminyl-peptide cyclotransferase)
- RBPJ (recombination signal binding protein for immunoglobulin kappa J region)
- RGS6 (regulator of G protein signaling 6)
- RHOH (ras homolog family member H)
- RIN3 (Ras and Rab interactor 3)
- RTN4 (reticulon 4)
- SKAP1 (src kinase associated phosphoprotein 1)
- SNAI2 (snail family transcriptional repressor 2)
- SOX6 (SRY-box transcription factor 6)
- SP100 (SP100 nuclear body protein)
- SP140 (SP140 nuclear body protein)
- TCF3 (transcription factor 3)
- TGFBR3 (transforming growth factor beta receptor 3)
- TNFRSF11B (TNF receptor superfamily member 11b)
- TNFRSF19 (TNF receptor superfamily member 19)
- TRIO (trio Rho guanine nucleotide exchange factor)
- USP48 (ubiquitin specific peptidase 48)
- WNK1 (WNK lysine deficient protein kinase 1)
- ZBTB20 (zinc finger and BTB domain containing 20)
- ZFPM2 (zinc finger protein, FOG family member 2)
